# PMC10537408__F8

Organism: Homo sapiens
Source: Harmonizome dataset PFOCR Pathway Figure Associations 2024
Set type: pathway
Association: protein-pathway associations extracted from figures in published literature
Measurement: association by literature curation

miRNAs in the HSV-2 infection of macrophages (Pathway Figure Optical Character Recognition, )

Genes (9):
JAK1 AKT1 SOS1 GRB2 TYK2 MTOR IL10 BAX CAV1

Study: PMC10537408
Link: https://pfocr.wikipathways.org/figures/PMC10537408__F8.html
